Set: regulation of dauer larval development (GO:0061065)
Species: Caenorhabditis elegans
Database: WormEnrichr library GO Biological Process GeneRIF
Set type: genes linked to the term through PubMed papers that mention both

Genes (23):
elt-1, hsf-1, dcap-1, age-1, daf-9, daf-16, daf-12, tax-4, srbc-66, osm-3, wts-1, lgg-2, hsd-1, cut-1, srbc-64, ocr-2, mrp-1, dcap-2, lgg-1, daf-4, rict-1, che-3, egl-30
